# cell-substrate junction

Organism: Caenorhabditis elegans
Source: Gene Ontology annotations
Aspect: cellular component
Evidence codes: IBA biological aspect of ancestor; IDA direct assay

A cell junction that forms a connection between a cell and the extracellular matrix.

Genes annotated directly (2):
- unc-112 (Protein unc-112): is active in, IBA | located in, IDA PMID:10893272
- vab-19 (ANK_REP_REGION domain-containing protein): located in, IDA PMID:14534136

Further genes annotated to more specific terms (28):
zyx-1, tns-1, pin-2, Y38H6C.20, deb-1, mua-3, pix-1, pat-12, pak-1, kin-32, F42H10.3, sorb-1, pat-3, noca-1, rnf-5, git-1, gip-2, mua-6, mup-4, C34F11.5, tln-1, tbg-1, unc-97, unc-95, pxl-1,
pat-6, pat-4, sta-2

Identifier: GO:0030055
Synonyms: cell-matrix junction
Parent terms: is a anchoring junction
Child terms with annotated genes: focal adhesion (17); hemidesmosome (12)
